Organism: Homo sapiens
Source: Harmonizome dataset DGIdb Drug Targets 2026
Set type: drug
Association: protein-drug associations by data aggregation and curation
Measurement: association by data aggregation

Genes (8):
- THRB (thyroid hormone receptor beta)
- RECQL (RecQ like helicase)
- FEN1 (flap structure-specific endonuclease 1)
- POLI (DNA polymerase iota)
- POLK (DNA polymerase kappa)
- MAPT (microtubule associated protein tau)
- VDR (vitamin D receptor)
- EHMT2 (euchromatic histone lysine methyltransferase 2)

Set: ETHIDIUM
The fluorescent compound widely used in experimental cell biology and biochemistry to reveal double-stranded DNA and RNA. (Chemical Entities of Biological Interest Ontology, CHEBI_42478)
Link: https://dgidb.org/results?searchType=drug&searchTerms=ETHIDIUM
